Organism: Homo sapiens
Source: miEAA, NPInter precursor

microRNAs (2):
hsa-mir-6838, hsa-mir-206

microRNA set: RP11-649G15.2
